cryptogenic organizing pneumonia
Danio rerio, Alliance of Genome Resources disease annotations

An idiopathic interstitial pneumonia characterized by lung inflammation and scarring that obstructs the small airways and air sacs of the lungs (alveoli). A flu-like illness, with a cough, fever, a feeling of illness (malaise), fatigue, and weight loss, heralds the onset in about 50% of people. Frequent presence of crackling sounds (called Velcro crackles) when the doctor listens with a stethoscope.

Identifier: DOID:0050157
Synonyms: BOOP; bronchiolitis obliterans organising pneumonia; bronchiolitis obliterans organizing pneumonia; cryptogenic organising pneumonia; Cryptogenic organising pneumonitis; Cryptogenic Organizing Pneumonias
Parent terms: is a idiopathic interstitial pneumonia; is a Organizing Pneumonia
Evidence codes: IEA electronic annotation

Associated genes (2):
- tnfrsf1a (tumor necrosis factor receptor superfamily, member 1a): marker via orthology, IEA based on TNFRSF1A (Hsa)
- tnfrsf1b (tumor necrosis factor receptor superfamily, member 1B): marker via orthology, IEA based on TNFRSF1B (Hsa)
